Organism: Homo sapiens
Source: Rat Genome Database disease ontology annotations (part 1 of 2)
Evidence codes: IAGP association of genotype and phenotype; ISS sequence or structural similarity

Genes annotated directly (290):
- CLTCL1: IAGP from ClinVar; IAGP from ClinVar PMID:22511880
- CNTN6 (contactin 6): IAGP from ClinVar PMID:25741868
- OGT: IAGP from ClinVar; IAGP from ClinVar PMID:18818698
- COG2: IAGP from ClinVar PMID:25741868
- SMARCAL1: IAGP from ClinVar; IAGP from ClinVar PMID:25741868
- NSMF: IAGP from ClinVar; IAGP from ClinVar PMID:25741868
- HOMER2: IAGP from ClinVar PMID:25741868
- CCDC88C: IAGP from ClinVar PMID:18414213
- SEC63: IAGP from ClinVar PMID:25741868
- CFAP418: IAGP from ClinVar; IAGP from ClinVar PMID:28492532
- VPS33B: IAGP from ClinVar; IAGP from ClinVar PMID:25741868
- RNASEH2C: IAGP from ClinVar PMID:25500883
- ATP6AP2: IAGP from ClinVar; IAGP from ClinVar PMID:28492532
- CD46: IAGP from ClinVar; IAGP from ClinVar PMID:25741868
- TRAK1: IAGP from ClinVar; IAGP from ClinVar PMID:28492532
- WHRN: IAGP from ClinVar PMID:24033266
- TBC1D24: IAGP from ClinVar PMID:24033266
- WFS1: IAGP from ClinVar PMID:25741868
- HADHB: IAGP from ClinVar; IAGP from ClinVar PMID:25741868
- LAMA5: IAGP from ClinVar; IAGP from ClinVar PMID:25741868
- MME (membrane metalloendopeptidase): IAGP from ClinVar; IAGP from ClinVar PMID:25741868
- ARHGEF9: IAGP from ClinVar; IAGP from ClinVar PMID:28492532
- CCM2: IAGP from ClinVar PMID:25741868
- PDHA1: IAGP from ClinVar; IAGP from ClinVar PMID:21914562; IAGP from ClinVar PMID:25741868
- SUOX: IAGP from ClinVar PMID:25741868
- BIRC2: IAGP from ClinVar; IAGP from ClinVar PMID:25741868
- ITSN2: IAGP from ClinVar; IAGP from ClinVar PMID:28492532
- NUS1: IAGP from ClinVar PMID:28492532
- DOCK8 (dedicator of cytokinesis 8): IAGP from ClinVar PMID:24033266
- DNAJC13 (DnaJ heat shock protein family (Hsp40) member C13): IAGP from ClinVar; IAGP from ClinVar PMID:25741868
- PHKA1: IAGP from ClinVar; IAGP from ClinVar PMID:15637709
- LCT: IAGP from ClinVar; IAGP from ClinVar PMID:25741868
- DNMT1: IAGP from ClinVar PMID:25741868
- BMP1: IAGP from ClinVar PMID:28492532
- CPT1A: IAGP from ClinVar; IAGP from ClinVar PMID:17576681
- PC: IAGP from ClinVar PMID:23973720
- OGDH: IAGP from ClinVar PMID:28492532
- PRKRA: IAGP from ClinVar; IAGP from ClinVar PMID:25741868
- PLS3: IAGP from ClinVar; IAGP from ClinVar PMID:25741868
- PLXNA3: IAGP from ClinVar; IAGP from ClinVar PMID:25741868
- PHYKPL: IAGP from ClinVar; IAGP from ClinVar PMID:25741868
- HNF1A: IAGP from ClinVar PMID:10027594; IAGP from ClinVar PMID:10078571; IAGP from ClinVar PMID:10585442; 9 more
- PUM1: IAGP from ClinVar; IAGP from ClinVar PMID:25741868
- TBC1D8B: IAGP from ClinVar; IAGP from ClinVar PMID:25741868
- TP53: IAGP from ClinVar PMID:16199547
- SLIT2: IAGP from ClinVar PMID:25741868
- MYH7: IAGP from ClinVar PMID:24033266
- GK: IAGP from ClinVar; IAGP from ClinVar PMID:25741868
- MECOM: IAGP from ClinVar; IAGP from ClinVar PMID:25741868
- SERPINA1: IAGP from ClinVar PMID:10194472
- SPINK1: IAGP from ClinVar; IAGP from ClinVar PMID:10691414
- NEXMIF: IAGP from ClinVar; IAGP from ClinVar PMID:17576681
- COL4A2: IAGP from ClinVar; IAGP from ClinVar PMID:25741868
- PNPLA8: IAGP from ClinVar PMID:25741868
- MYH11: IAGP from ClinVar; IAGP from ClinVar PMID:25741868
- MAP3K6: IAGP from ClinVar PMID:25741868
- CYBB: IAGP from ClinVar; IAGP from ClinVar PMID:16199547
- ATRN: IAGP from ClinVar; IAGP from ClinVar PMID:25741868
- XRCC4 (X-ray repair cross complementing 4): IAGP from ClinVar; IAGP from ClinVar PMID:28492532
- RPGR: IAGP from ClinVar; IAGP from ClinVar PMID:15364249; IAGP from ClinVar PMID:28492532
- ZFYVE26: IAGP from ClinVar; IAGP from ClinVar PMID:25741868
- COASY: IAGP from ClinVar PMID:25741868
- BCOR (BCL6 corepressor): IAGP from ClinVar; IAGP from ClinVar PMID:28492532
- DBT: IAGP from ClinVar PMID:25741868
- PHYH: IAGP from ClinVar PMID:14974078
- EHMT1: IAGP from ClinVar PMID:25741868
- ANK2: IAGP from ClinVar; IAGP from ClinVar PMID:25741868
- LRP5: IAGP from ClinVar PMID:15024691
- DNAH11: IAGP from ClinVar PMID:24033266; IAGP from ClinVar PMID:25741868
- TLR3: IAGP from ClinVar PMID:25741868
- KDM5C: IAGP from ClinVar; IAGP from ClinVar PMID:28492532
- WASHC5: IAGP from ClinVar; IAGP from ClinVar PMID:25741868
- RBBP8: IAGP from ClinVar; IAGP from ClinVar PMID:16199547
- NDUFAF5: IAGP from ClinVar PMID:16199547
- RTN2: IAGP from ClinVar PMID:25741868
- SEC24D: IAGP from ClinVar; IAGP from ClinVar PMID:25741868
- CR2: IAGP from ClinVar PMID:28492532
- NOD2: IAGP from ClinVar PMID:11875755
- LSS: IAGP from ClinVar; IAGP from ClinVar PMID:25741868
- ACSL4: IAGP from ClinVar; IAGP from ClinVar PMID:25741868
- P3H2: IAGP from ClinVar; IAGP from ClinVar PMID:28492532
- MFAP5: IAGP from ClinVar PMID:25741868
- AARS2: IAGP from ClinVar PMID:25741868; IAGP from ClinVar PMID:28492532
- PDE6B: IAGP from ClinVar PMID:25741868
- ARSF: IAGP from ClinVar; IAGP from ClinVar PMID:25741868
- G6PD: IAGP from ClinVar; IAGP from ClinVar PMID:18066402
- INSL3: IAGP from ClinVar PMID:25741868
- DEPDC5: IAGP from ClinVar PMID:25741868
- PEX1: IAGP from ClinVar; IAGP from ClinVar PMID:25741868
- BRWD3: IAGP from ClinVar; IAGP from ClinVar PMID:30628072
- NLRP1: IAGP from ClinVar PMID:25741868
- SMARCA2 (SWI/SNF related BAF chromatin remodeling complex subunit ATPase 2): IAGP from ClinVar; IAGP from ClinVar PMID:22366787
- ELN (elastin): IAGP from ClinVar; IAGP from ClinVar PMID:11175284
- GRIA3: IAGP from ClinVar; IAGP from ClinVar PMID:28492532
- PCCA: IAGP from ClinVar PMID:28492532
- SP110: IAGP from ClinVar PMID:25741868; IAGP from ClinVar PMID:28492532
- MLH1: IAGP from ClinVar PMID:25741868
- TAF15: IAGP from ClinVar; IAGP from ClinVar PMID:25741868
- COL4A5: IAGP from ClinVar; IAGP from ClinVar PMID:10094548; IAGP from ClinVar PMID:10684360; 3 more
- HNF1B: IAGP from ClinVar; IAGP from ClinVar PMID:10672455; IAGP from ClinVar PMID:11845238; 5 more
- PBRM1: IAGP from ClinVar; IAGP from ClinVar PMID:25741868
- MAP3K7: IAGP from ClinVar; IAGP from ClinVar PMID:28492532
- AP5Z1: IAGP from ClinVar; IAGP from ClinVar PMID:25741868
- VPS13B: IAGP from ClinVar; IAGP from ClinVar PMID:16648375; IAGP from ClinVar PMID:19006247
- POMT1: IAGP from ClinVar; IAGP from ClinVar PMID:18414213
- SEMA3C: IAGP from ClinVar; IAGP from ClinVar PMID:25741868
- HYDIN: IAGP from ClinVar PMID:25741868
- USP18: IAGP from ClinVar PMID:25741868
- CLCN2: IAGP from ClinVar PMID:15505175; IAGP from ClinVar PMID:25741868
- SEPTIN9: IAGP from ClinVar PMID:25741868
- POLE: IAGP from ClinVar PMID:25741868
- VPS13A: IAGP from ClinVar; IAGP from ClinVar PMID:25741868
- UCHL1 (ubiquitin C-terminal hydrolase L1): IAGP from ClinVar PMID:25741868
- EGF: IAGP from ClinVar PMID:25741868
- PRKDC: IAGP from ClinVar; IAGP from ClinVar PMID:25741868
- CDC14A: IAGP from ClinVar PMID:24033266
- CLDN19: IAGP from ClinVar PMID:25741868
- OTC: IAGP from ClinVar; IAGP from ClinVar PMID:17565723
- SPTAN1: IAGP from ClinVar; IAGP from ClinVar PMID:25741868
- TAF1: IAGP from ClinVar; IAGP from ClinVar PMID:25741868
- PACS2: IAGP from ClinVar; IAGP from ClinVar PMID:25741868
- SOS1: IAGP from ClinVar PMID:10675333
- DCDC2: IAGP from ClinVar PMID:28492532
- IDS: IAGP from ClinVar; IAGP from ClinVar PMID:10215411
- DNAJB11: IAGP from ClinVar; IAGP from ClinVar PMID:25741868
- POLR3A: IAGP from ClinVar PMID:25741868
- IQSEC2: IAGP from ClinVar; IAGP from ClinVar PMID:17576681; IAGP from ClinVar PMID:25741868
- CPT2: IAGP from ClinVar PMID:10090476
- IRF6: IAGP from ClinVar PMID:19449419
- COL6A2: IAGP from ClinVar; IAGP from ClinVar PMID:15689448
- NDRG1: IAGP from ClinVar; IAGP from ClinVar PMID:25741868
- ACOX1: IAGP from ClinVar PMID:28492532
- KIT: IAGP from ClinVar; IAGP from ClinVar PMID:25741868
- POR: IAGP from ClinVar; IAGP from ClinVar PMID:28492532
- SNX10: IAGP from ClinVar PMID:25741868
- CD36: IAGP from ClinVar PMID:25741868
- WDR1: IAGP from ClinVar; IAGP from ClinVar PMID:28492532
- CACNA1S: IAGP from ClinVar PMID:25741868
- NOTCH3: IAGP from ClinVar PMID:20038773
- DLD (dihydrolipoamide dehydrogenase): IAGP from ClinVar; IAGP from ClinVar PMID:25741868
- DMD: IAGP from ClinVar; IAGP from ClinVar PMID:16077730; IAGP from ClinVar PMID:16199547; 6 more
- VHL: IAGP from ClinVar PMID:10102622; IAGP from ClinVar PMID:10900011; IAGP from ClinVar PMID:11536052; 12 more
- DDX3X: IAGP from ClinVar; IAGP from ClinVar PMID:22722829; IAGP from ClinVar PMID:25741868
- GJB2: IAGP from ClinVar PMID:12792423
- VPS33A: IAGP from ClinVar; IAGP from ClinVar PMID:25741868
- ZFYVE27: IAGP from ClinVar PMID:16826525
- ITGA7: IAGP from ClinVar PMID:24033266
- COL4A1: IAGP from ClinVar; IAGP from ClinVar PMID:25741868
- MTM1: IAGP from ClinVar; IAGP from ClinVar PMID:10063835
- KDM6A: IAGP from ClinVar; IAGP from ClinVar PMID:16199547; IAGP from ClinVar PMID:18414213; 2 more
- PHKA2: IAGP from ClinVar; IAGP from ClinVar PMID:32387637
- SNAP25: IAGP from ClinVar PMID:25741868
- RNASEH1 (ribonuclease H1): IAGP from ClinVar PMID:25741868
- WAC: IAGP from ClinVar PMID:25741868
- NTRK1: IAGP from ClinVar PMID:25741868
- MRPL3: IAGP from ClinVar; IAGP from ClinVar PMID:25741868
- NFATC1: IAGP from ClinVar; IAGP from ClinVar PMID:25741868
- PIGT (phosphatidylinositol glycan anchor biosynthesis class T): IAGP from ClinVar; IAGP from ClinVar PMID:25741868
- UPF3B: IAGP from ClinVar; IAGP from ClinVar PMID:25741868; IAGP from ClinVar PMID:28492532
- CEP63: IAGP from ClinVar; IAGP from ClinVar PMID:18414213
- PIGA: IAGP from ClinVar; IAGP from ClinVar PMID:10087994
- DSCAML1: IAGP from ClinVar PMID:25741868
- COQ8A: IAGP from ClinVar; IAGP from ClinVar PMID:26467025
- FLNA: IAGP from ClinVar; IAGP from ClinVar PMID:28492532
- SLC39A7: IAGP from ClinVar; IAGP from ClinVar PMID:25741868
- TNNI3: IAGP from ClinVar PMID:25741868
- EXT1: IAGP from ClinVar PMID:25741868
- OCRL: IAGP from ClinVar; IAGP from ClinVar PMID:25741868; IAGP from ClinVar PMID:28492532
- AKT1: IAGP from ClinVar; IAGP from ClinVar PMID:25741868
- GPD1: IAGP from ClinVar PMID:28492532
- SBDS: IAGP from ClinVar PMID:12496757
- TTN: IAGP from ClinVar; IAGP from ClinVar PMID:23861362; IAGP from ClinVar PMID:28492532
- RPS6KA3: IAGP from ClinVar; IAGP from ClinVar PMID:10094187; IAGP from ClinVar PMID:28492532
- BBS5: IAGP from ClinVar; IAGP from ClinVar PMID:25741868
- CLPB: IAGP from ClinVar; IAGP from ClinVar PMID:25741868
- FANCB: IAGP from ClinVar; IAGP from ClinVar PMID:28492532
- TBCE: IAGP from ClinVar PMID:16199547
- DSG2: IAGP from ClinVar PMID:25741868
- TSC2: IAGP from ClinVar; IAGP from ClinVar PMID:24033266
- MAG: IAGP from ClinVar PMID:25741868
- PORCN: IAGP from ClinVar; IAGP from ClinVar PMID:17546030
- CTNNA1: IAGP from ClinVar PMID:28492532
- CLCN4: IAGP from ClinVar; IAGP from ClinVar PMID:25741868
- ATP6V0A4: IAGP from ClinVar; IAGP from ClinVar PMID:25741868
- DYNC2I2: IAGP from ClinVar PMID:28492532
- DPYD (dihydropyrimidine dehydrogenase): IAGP from ClinVar; IAGP from ClinVar PMID:10071185
- F13A1: IAGP from ClinVar; IAGP from ClinVar PMID:16543965
- MYO3A: IAGP from ClinVar PMID:24033266
- IL2RG: IAGP from ClinVar; IAGP from ClinVar PMID:17576681
- DYNC2H1: IAGP from ClinVar PMID:24033266
- DIAPH1: IAGP from ClinVar; IAGP from ClinVar PMID:28492532
- EIF4G1: IAGP from ClinVar; IAGP from ClinVar PMID:25741868
- WDR36: IAGP from ClinVar; IAGP from ClinVar PMID:25741868; IAGP from ClinVar PMID:28492532
- COL4A6: IAGP from ClinVar; IAGP from ClinVar PMID:25741868
- MPZL2: IAGP from ClinVar PMID:25741868
- SPG11: IAGP from ClinVar; IAGP from ClinVar PMID:19466474
- PTGS1: IAGP from ClinVar PMID:25741868
- CASZ1 (castor zinc finger 1): IAGP from ClinVar; IAGP from ClinVar PMID:25741868
- PEX5: IAGP from ClinVar; IAGP from ClinVar PMID:25741868
- PCCB: IAGP from ClinVar; IAGP from ClinVar PMID:25741868
- PEX26 (peroxisomal biogenesis factor 26): IAGP from ClinVar PMID:25741868
- NOTCH1: IAGP from ClinVar PMID:15472075
- P3H1: IAGP from ClinVar PMID:25741868
- PPIB: IAGP from ClinVar PMID:25741868
- NEDD4L: IAGP from ClinVar PMID:25741868
- PIGG: IAGP from ClinVar PMID:25741868
- DCTN1: IAGP from ClinVar; IAGP from ClinVar PMID:19506225
- LYST: IAGP from ClinVar; IAGP from ClinVar PMID:24033266
- HK1: IAGP from ClinVar; IAGP from ClinVar PMID:25741868
- PGAP1: IAGP from ClinVar PMID:25741868
- ACTN4: IAGP from ClinVar; IAGP from ClinVar PMID:25741868
- GABRG2: IAGP from ClinVar PMID:17576681
- PTS: IAGP from ClinVar; IAGP from ClinVar PMID:11438997
- ROBO1: IAGP from ClinVar; IAGP from ClinVar PMID:25741868
- CNTNAP2: IAGP from ClinVar; IAGP from ClinVar PMID:18414213
- KANK1: IAGP from ClinVar; IAGP from ClinVar PMID:25741868
- NPRL3: IAGP from ClinVar PMID:25741868
- CDKL5: IAGP from ClinVar; IAGP from ClinVar PMID:28492532
- FREM1 (FRAS1 related extracellular matrix 1): IAGP from ClinVar; IAGP from ClinVar PMID:25741868
- SH2D1A: IAGP from ClinVar; IAGP from ClinVar PMID:11049992
- OTOF: IAGP from ClinVar; IAGP from ClinVar PMID:19250381
- FAT1: IAGP from ClinVar; IAGP from ClinVar PMID:25741868; IAGP from ClinVar PMID:28492532
- NDUFS4: IAGP from ClinVar; IAGP from ClinVar PMID:28492532
- GPT2: IAGP from ClinVar PMID:25741868
- XK: IAGP from ClinVar; IAGP from ClinVar PMID:25741868
- SCN2A: IAGP from ClinVar PMID:25741868
- SIGMAR1: IAGP from ClinVar; IAGP from ClinVar PMID:16199547
- IKBKB (inhibitor of nuclear factor kappa B kinase subunit beta): IAGP from ClinVar; IAGP from ClinVar PMID:28492532
- CUL4B: IAGP from ClinVar; IAGP from ClinVar PMID:28492532
- COL6A5: IAGP from ClinVar PMID:25741868
- STAT3 (signal transducer and activator of transcription 3): IAGP from ClinVar; IAGP from ClinVar PMID:16199547
- AGL: IAGP from ClinVar PMID:17576681
- SLC37A4 (solute carrier family 37 member 4): IAGP from ClinVar; IAGP from ClinVar PMID:28492532
- USP9X: IAGP from ClinVar; IAGP from ClinVar PMID:25741868; IAGP from ClinVar PMID:28492532
- UBR4: IAGP from ClinVar; IAGP from ClinVar PMID:25741868
- FLCN: IAGP from ClinVar PMID:12204536; IAGP from ClinVar PMID:15852235; IAGP from ClinVar PMID:18505456; 5 more
- NDUFV3: IAGP from ClinVar PMID:24033266
- MYLK2: IAGP from ClinVar PMID:28492532
- PKHD1: IAGP from ClinVar; IAGP from ClinVar PMID:12874454
- SLC9A6: IAGP from ClinVar; IAGP from ClinVar PMID:25741868
- ANXA11: IAGP from ClinVar PMID:25741868
- PTEN: IAGP from ClinVar PMID:17873119
- ACSF3: IAGP from ClinVar; IAGP from ClinVar PMID:28492532
- NPC1: IAGP from ClinVar PMID:25741868
- TRAPPC9: IAGP from ClinVar; IAGP from ClinVar PMID:25741868
- LRBA: IAGP from ClinVar; IAGP from ClinVar PMID:25741868
- HCFC1: IAGP from ClinVar; IAGP from ClinVar PMID:28492532
- TMEM70: IAGP from ClinVar PMID:17576681
- TCOF1: IAGP from ClinVar; IAGP from ClinVar PMID:25741868
- DNASE1L3: IAGP from ClinVar; IAGP from ClinVar PMID:25741868
- F8: IAGP from ClinVar; IAGP from ClinVar PMID:16786531; IAGP from ClinVar PMID:25741868
- COX20: IAGP from ClinVar; IAGP from ClinVar PMID:28492532
- PHGDH: IAGP from ClinVar; IAGP from ClinVar PMID:25741868
- MBD4: IAGP from ClinVar PMID:25741868
- KIF26B: IAGP from ClinVar; IAGP from ClinVar PMID:25741868
- OFD1: IAGP from ClinVar; IAGP from ClinVar PMID:28492532
- DIAPH3: IAGP from ClinVar PMID:17576681
- NFAT5: IAGP from ClinVar PMID:28492532
- BGN: IAGP from ClinVar; IAGP from ClinVar PMID:25741868; IAGP from ClinVar PMID:28492532
- RIGI: IAGP from ClinVar PMID:25741868
- UTP4: IAGP from ClinVar; IAGP from ClinVar PMID:28492532
- ABCA1: IAGP from ClinVar; IAGP from ClinVar PMID:15935359; IAGP from ClinVar PMID:20093111
- ESCO2: IAGP from ClinVar PMID:25741868
- NDUFS2: IAGP from ClinVar; IAGP from ClinVar PMID:17576681
- PDGFRA: IAGP from ClinVar; IAGP from ClinVar PMID:20169295
- TCN2: IAGP from ClinVar PMID:25741868
- FLT4: IAGP from ClinVar PMID:25741868
- COL6A3: IAGP from ClinVar; IAGP from ClinVar PMID:24033266
- PDGFRB: IAGP from ClinVar; IAGP from ClinVar PMID:25741868
- C1QC: IAGP from ClinVar PMID:25741868
- PLG: IAGP from ClinVar PMID:25741868
- RAB3GAP2 (RAB3 GTPase activating non-catalytic protein subunit 2): IAGP from ClinVar; IAGP from ClinVar PMID:25741868
- MCCC2: IAGP from ClinVar PMID:16835865
- CASK: IAGP from ClinVar; IAGP from ClinVar PMID:25741868; IAGP from ClinVar PMID:28492532
- CD101 (CD101 molecule): IAGP from ClinVar PMID:25741868
- SDHA: IAGP from ClinVar; IAGP from ClinVar PMID:25741868
- COL6A1: IAGP from ClinVar; IAGP from ClinVar PMID:25741868
- EOGT: IAGP from ClinVar PMID:25741868
- IGSF1: IAGP from ClinVar; IAGP from ClinVar PMID:28492532
- CLCNKB: IAGP from ClinVar; IAGP from ClinVar PMID:11102542; IAGP from ClinVar PMID:25741868
- RARS2: IAGP from ClinVar; IAGP from ClinVar PMID:16199547; IAGP from ClinVar PMID:25741868
- DRC4: IAGP from ClinVar PMID:28492532
- GLDC: IAGP from ClinVar; IAGP from ClinVar PMID:25741868
- CPLANE1: IAGP from ClinVar; IAGP from ClinVar PMID:25741868
- PTPRO: IAGP from ClinVar PMID:25741868
- ACOT9: IAGP from ClinVar; IAGP from ClinVar PMID:25741868
- TMEM67: IAGP from ClinVar PMID:17160906
- MED12: IAGP from ClinVar; IAGP from ClinVar PMID:25741868
- HBB (hemoglobin subunit beta): IAGP from ClinVar PMID:15008262
- IL1RAPL1: IAGP from ClinVar; IAGP from ClinVar PMID:28492532

Genes annotated directly: IAGP from ClinVar (4840):
AAAS, AACS, AAK1, AAMP, AASDH, ABCA13, ABCA2, ABCA6, ABCA7, ABCA8, ABCB10, ABCB4, ABCB6, ABCB7, ABCC10, ABCC4, ABCC5, ABCC6, ABCD3, ABCE1, ABCF1, ABCF3, ABCG1, ABCG2, ABHD16A,
ABHD18, ABHD3, ABI2, ABI3BP, ABL1, ABL2, ABTB1, ABTB3, ACACB, ACAD10, ACADSB, ACADVL, ACAN, ACAP2, ACAP3, ACAT1, ACBD4, ACBD6, ACCS, ACE2, ACER2, ACIN1, ACLY, ACO1, ACO2,
ACOT11, ACP2, ACRBP, ACSL1, ACSL6, ACTB, ACTG1, ACTG2, ACTL6A, ACTR10, ACTR1A, ACTR1B, ACTR3, ACTR5, ACTR8, ACVR1C, ACVR2A, ADAM2, ADAM21, ADAM22, ADAM9, ADAMTS13, ADAMTS16, ADAMTS3, ADAMTS6,
ADAMTS8, ADAMTSL2, ADAMTSL3, ADAP1, ADCY2, ADCY3, ADCY4, ADCY5, ADCY7, ADCY8, ADCY9, ADGRA2, ADGRB2, ADGRE1, ADGRF1, ADGRF3, ADGRF5, ADGRG1, ADGRG2, ADGRG4, ADGRG6, ADGRL1, ADGRL2, ADGRL3, ADGRL4,
ADGRV1, ADH1B, ADHFE1, ADI1, ADIPOR1, ADISSP, ADM, ADNP2, ADSS2, AFAP1, AFAP1L1, AFAP1L2, AFDN, AFF1, AFF2, AFF3, AFF4, AFG1L, AFG2A, AFG3L2, AFM, AGBL1, AGER, AGFG2, AGK,
AGO2, AGPAT4, AGPAT5, AGPS, AGRN, AGTPBP1, AGTRAP, AGXT2, AHCY, AHDC1, AHSA1, AIF1, AIF1L, AJUBA, AK7, AK9, AKAP12, AKAP14, AKAP17A, AKAP3, AKAP4, AKAP6, AKAP7, AKAP8L, AKNAD1,
AKR1B10, AKR1C2, AKTIP, ALAS2, ALCAM, ALDH16A1, ALDH1A1, ALDH2, ALDH3A2, ALDH7A1, ALDH9A1, ALG1, ALG10, ALG13, ALG3, ALK, ALMS1, ALOX15B, ALPI, ALPK1, ALPK2, ALPK3, ALPL, ALS2, ALS2CL,
AMBRA1, AMD1, AMER1, AMMECR1, AMMECR1L, AMOT, AMPD2, AMPD3, AMT, AMTN, ANAPC1, ANAPC2, ANAPC4, ANAPC5, ANKAR, ANKDD1A, ANKFY1, ANKIB1, ANKLE2, ANKRA2, ANKRD10, ANKRD17, ANKRD22, ANKRD28, ANKRD30A,
ANKRD31, ANKRD36, ANKRD44, ANKRD46, ANKS1A, ANKS6, ANKZF1, ANLN, ANO4, ANO5, ANO8, ANOS1, ANP32E, ANTXR1, ANXA1, ANXA10, ANXA2, ANXA4, ANXA5, ANXA6, AOX1, AP1AR, AP1B1, AP1S2, AP2A1,
AP3B1, AP3S1, AP5M1, APBA2, APBB2, APBB3, APC, APEH, APEX2, APH1A, APLN, APLP1, APLP2, APOBEC3H, APOC1, APOD, APOO, APOOL, APPBP2, APPL1, APPL2, APRT, AQP3, AQR, AR,
ARAF, ARAP1, ARAP2, ARF3, ARFGAP1, ARFGAP2, ARFGEF1, ARFGEF2, ARFGEF3, ARFIP1, ARFIP2, ARHGAP15, ARHGAP23, ARHGAP24, ARHGAP25, ARHGAP26, ARHGAP28, ARHGAP29, ARHGAP30, ARHGAP39, ARHGAP4, ARHGAP42, ARHGAP6, ARHGAP9, ARHGEF10L,
ARHGEF11, ARHGEF12, ARHGEF16, ARHGEF18, ARHGEF2, ARHGEF25, ARHGEF28, ARHGEF3, ARHGEF37, ARHGEF39, ARHGEF4, ARHGEF40, ARHGEF6, ARID1B, ARID3A, ARID3B, ARID4B, ARIH1, ARL10, ARL13B, ARL14EP, ARL16, ARL6, ARL8A, ARL9,
ARMC1, ARMC9, ARMCX1, ARMCX2, ARMCX3, ARMCX6, ARMH1, ARPC1A, ARPC2, ARPP21, ARR3, ARRB1, ARRB2, ARRDC1, ARRDC4, ARSD, ARSH, ARSL, ART3, ART5, ARV1, ARVCF, ASAP1, ASAP2, ASAP3,
ASB11, ASB12, ASB15, ASB2, ASB9, ASCC1, ASCC2, ASH1L, ASIC3, ASMT, ASMTL, ASNSD1, ASPH, ASPM, ASPSCR1, ASS1, ASTE1, ASTN2, ASXL1, ASXL2, ATAD1, ATAD2, ATAD5, ATAT1, ATF1,
ATF2, ATF6, ATG12, ATG13, ATG16L1, ATG16L2, ATG2A, ATG2B, ATG3, ATG4A, ATG7, ATG9A, ATG9B, ATIC, ATL2, ATN1, ATOH8, ATOSA, ATP10B, ATP10D, ATP11A, ATP11B, ATP11C, ATP13A1, ATP13A2,
ATP1A2, ATP1B1, ATP1B3, ATP1B4, ATP2A2, ATP2A3, ATP2B2, ATP2B3, ATP2B4, ATP2C1, ATP5F1A, ATP5F1B, ATP5ME, ATP5MJ, ATP5PB, ATP6AP1, ATP6V0C, ATP6V0E1, ATP6V0E2, ATP6V1B1, ATP6V1B2, ATP6V1E1, ATP7A, ATP7B, ATP8A1,
ATR, ATRX, ATXN1, ATXN1L, ATXN7, ATXN7L1, AUH, AUP1, AURKA, AUTS2, AVL9, AVPR1A, AVPR2, AWAT1, AXIN1, AZIN1, AZIN2, B2M, B3GALNT1, B3GLCT, B4GALNT2, B4GALNT3, B4GALT1, B4GALT7, B9D1,
BABAM1, BABAM2, BACH2, BAG1, BAG6, BAHCC1, BAIAP3, BAMBI, BANK1, BATF3, BAX, BAZ1A, BAZ2A, BAZ2B, BBC3, BBS1, BBX, BCAM, BCAP31, BCAS2, BCAT2, BCKDHA, BCL11A, BCL2L14, BCL9L,
BCLAF1, BCLAF3, BCORL1, BCR, BCS1L, BDH2, BDKRB2, BDP1, BEND2, BEND7, BEST2, BEX1, BEX2, BEX3, BEX4, BEX5, BHMT, BICD1, BICRA, BIN1, BIN2, BIN3, BIRC6, BLNK, BLOC1S2,
BLOC1S3, BLTP1, BLTP2, BLTP3A, BMP15, BMP2K, BMP3, BMP5, BMP6, BMPR1B, BMX, BNC2, BNIP1, BOD1L1, BPGM, BPIFB4, BRCC3, BRD2, BRD3, BRD4, BRD7, BRD9, BRMS1, BROX, BRPF1,
BRPF3, BRS3, BRSK2, BRWD1, BSDC1, BSG, BST1, BTAF1, BTBD16, BTBD2, BTBD8, BTG4, BTK, BTN1A1, BTN2A2, BTN3A1, BTN3A2, BTN3A3, BTNL9, BUD23, BZW2, C10orf120, C10orf88, C12orf56, C12orf75,
C16orf89, C1GALT1, C1GALT1C1, C1orf159, C1orf174, C1orf52, C1orf54, C1RL, C2, C20orf96, C22orf23, C2orf69, C2orf76, C3orf18, C4orf46, C5AR1, C5orf34, C7, C8orf34, C9orf72, C9orf78, CA10, CA12, CAAP1, CAB39,
CACNA1D, CACNA1F, CACNA2D2, CACNA2D3, CACNB1, CACNB3, CACNB4, CACNG6, CAD, CADM3, CADM4, CADPS, CADPS2, CAGE1, CALCOCO2, CALD1, CALM1, CALM2, CALM3, CALR, CALU, CAMK1G, CAMK2B, CAMK2D, CAMK2G,
CAMK4, CAMKK1, CAMKMT, CAMSAP2, CAMSAP3, CAMTA2, CAND1, CAND2, CAP1, CAPG, CAPN1, CAPN11, CAPN12, CAPN2, CAPN6, CAPN7, CAPN9, CAPNS1, CAPS2, CAPZA1, CAPZB, CARD14, CARD6, CARD8, CARF,
CARINH, CARMIL1, CARS2, CASD1, CASP2, CASP7, CASP9, CASS4, CAST, CASTOR1, CAT, CATSPER2, CATSPERE, CATSPERT, CBFA2T2, CBLB, CBLL1, CBS, CBX7, CC2D1A, CC2D1B, CC2D2A, CCAR1, CCBE1, CCDC102B,
CCDC12, CCDC120, CCDC146, CCDC158, CCDC159, CCDC160, CCDC167, CCDC17, CCDC178, CCDC18, CCDC186, CCDC22, CCDC25, CCDC28A, CCDC28B, CCDC34, CCDC50, CCDC61, CCDC66, CCDC68, CCDC69, CCDC78, CCDC82, CCDC88B, CCDC9,
CCDC93, CCDC9B, CCDST, CCHCR1, CCKAR, CCL20, CCN4, CCNB1, CCNB3, CCND1, CCND2, CCNDBP1, CCNG2, CCNH, CCNQ, CCNY, CCSER1, CCSER2, CCT4, CCT5, CCT6B, CCT7, CCZ1, CD151, CD163,
CD163L1, CD164, CD1E, CD2AP, CD300A, CD40, CD40LG, CD47, CD55, CD6, CD74, CD99, CD99L2, CDAN1, CDC123, CDC14B, CDC25B, CDC37L1, CDC40, CDC42, CDC42BPA, CDC50A, CDC5L, CDC6, CDC7,
CDC73, CDCA7L, CDCA8, CDCP2, CDH12, CDH16, CDH17, CDH23, CDH26, CDH4, CDH6, CDH7, CDHR2, CDIP1, CDK16, CDK19, CDK5RAP2, CDK5RAP3, CDK7, CDKN2AIP, CDPF1, CDS2, CDYL, CEBPZ, CEL,
CELA3A, CELF1, CELF3, CEMIP2, CENPC, CENPI, CENPO, CENPP, CENPT, CEP104, CEP120, CEP131, CEP20, CEP295, CEP350, CEP44, CEP57, CEP68, CEP85, CEPT1, CERKL, CERS2, CERS4, CERT1, CES3,
CETN2, CETP, CFAP206, CFAP221, CFAP36, CFAP410, CFAP47, CFAP65, CFAP68, CFAP69, CFAP77, CFHR5, CFI, CFL1, CFLAR, CFP, CFTR, CGNL1, CHAC1, CHAF1B, CHD1, CHD3, CHD4, CHD5, CHD6,
CHD7, CHERP, CHGB, CHI3L1, CHIC1, CHIC2, CHKA, CHM, CHMP2A, CHMP2B, CHMP4A, CHMP4B, CHMP6, CHN2, CHPF, CHRD, CHRDL1, CHRNA7, CHRND, CHRNE, CHST5, CHST7, CHTF18, CHUK, CIAPIN1,
CIB1, CIBAR1, CIMAP1B, CIMAP1C, CIMIP2C, CIP2A, CIROZ, CIRSR, CISD1, CITED1, CKAP5, CKB, CKMT1A, CLASP1, CLASP2, CLASRP, CLCC1, CLCN3, CLCN5, CLCN6, CLCNKA, CLDN2, CLDND1, CLEC16A, CLEC18B,
CLHC1, CLIC2, CLIP1, CLIP2, CLK1, CLK2, CLMN, CLNK, CLPTM1L, CLRN2, CLRN3, CLSTN1, CLSTN2, CLTA, CLTC, CLTRN, CLU, CMA1, CMBL, CMC1, CMC4, CMIP, CMTM5, CMTM7, CMYA5,
CNBD1, CNGB1, CNIH2, CNIH4, CNKSR2, CNN2, CNN3, CNNM2, CNNM3, CNOT1, CNOT12, CNOT6, CNOT6L, CNR1, CNRIP1, CNTLN, CNTN3, CNTN4, CNTNAP3, CNTRL, COBLL1, COG5, COL12A1, COL14A1, COL15A1,
COL16A1, COL18A1, COL19A1, COL1A1, COL1A2, COL22A1, COL25A1, COL27A1, COL3A1, COL4A4, COL5A1, COL5A2, COL5A3, COL7A1, COL9A2, COL9A3, COLEC12, COMMD4, COMMD5, COMMD7, COMMD9, COMT, COPA, COPB1, COPB2,
COPE, COPS4, COPS6, COPS8, COPZ1, COPZ2, COQ4, COQ8B, COQ9, CORO1C, COX10, COX11, COX5A, COX6A2, COX7B, COX7C, CPD, CPEB3, CPED1, CPN1, CPNE3, CPPED1, CPSF1, CPSF3, CPXCR1,
CPZ, CR1, CRABP2, CRACR2A, CREB1, CREB3, CREB3L2, CREB5, CREBBP, CREBL2, CREBRF, CRELD1, CRISPLD2, CRMP1, CRNKL1, CROCC, CRTAC1, CRTC1, CRY1, CRYAB, CRYBG1, CRYBG3, CRYZ, CRYZL1, CSAG1,
CSDE1, CSF1R, CSF2RA, CSGALNACT1, CSGALNACT2, CSMD1, CSMD2, CSMD3, CSN3, CSNK1A1, CSNK1G2, CSNK1G3, CSNK2B, CSPP1, CSRP1, CSTF2, CTAG2, CTC1, CTDP1, CTDSP1, CTDSP2, CTDSPL, CTIF, CTNNB1, CTNNBL1,
CTNS, CTPS1, CTPS2, CTSA, CTSB, CTSH, CTTNBP2, CUL3, CUL7, CUL9, CUTA, CUTC, CUX1, CWC27, CWF19L2, CX3CL1, CXCL14, CXorf38, CXorf58, CXorf66, CXXC1, CYB5A, CYB5B, CYB5R1, CYBRD1,
CYFIP1, CYFIP2, CYLC1, CYP20A1, CYP26C1, CYP2D6, CYP39A1, CYP4F12, CYP7A1, CYRIA, CYRIB, CYSLTR1, CYTH1, CZIB, DAB2, DAB2IP, DACH2, DAGLB, DALRD3, DAP, DAP3, DARS1, DAZAP1, DBN1, DBX1,
DCAF1, DCAF10, DCAF12L1, DCAF17, DCAF8, DCBLD1, DCBLD2, DCDC1, DCHS2, DCK, DCLRE1B, DCP2, DCTD, DCTN2, DCTN4, DCX, DDAH2, DDB1, DDHD1, DDHD2, DDI2, DDOST, DDR1, DDRGK1, DDX1,
DDX11, DDX18, DDX23, DDX31, DDX3Y, DDX42, DDX46, DDX51, DDX55, DDX60, DDX60L, DEAF1, DECR1, DEDD2, DEFB1, DEGS2, DENND11, DENND1B, DENND1C, DENND2A, DENND2C, DENND3, DENND4B, DENND4C, DENND5A,
DENND6B, DEPDC1B, DEPTOR, DERL1, DESI1, DGAT2L6, DGKA, DGKH, DGKI, DGKK, DGKZ, DHCR24, DHCR7, DHH, DHPS, DHRS12, DHRSX, DHX30, DHX35, DHX36, DHX57, DHX58, DHX8, DHX9, DIAPH2,
DIDO1, DIMT1, DIP2A, DIPK2B, DIS3, DISP2, DKC1, DKK3, DLAT, DLC1, DLG1, DLG3, DLL1, DLST, DMGDH, DMKN, DMRT2, DMTF1, DMTN, DMWD, DMXL1, DMXL2, DNAAF10, DNAAF5, DNAAF6,
DNAAF9, DNAH1, DNAH12, DNAH14, DNAH3, DNAH6, DNAH7, DNAI4, DNAJA1, DNAJA2, DNAJB4, DNAJB5, DNAJB6, DNAJC10, DNAJC11, DNAJC15, DNAJC16, DNAJC17, DNAJC21, DNAJC27, DNAJC4, DNAJC7, DNAJC8, DNASE1L1, DNASE2,
DND1, DNER, DNHD1, DNM1L, DNM2, DNPEP, DNTTIP1, DOCK1, DOCK10, DOCK11, DOCK2, DOCK3, DOCK4, DOCK5, DOCK6, DOCK7, DOCK9, DOLPP1, DOP1A, DPCD, DPH1, DPH7, DPM1, DPM2, DPP4,
DPP6, DPRX, DPY19L1, DPY19L2, DPY19L4, DPYSL2, DRAP1, DRAXIN, DRC3, DROSHA, DRP2, DSP, DST, DTNB, DTNBP1, DTWD2, DTX2, DUOX1, DUS1L, DUS3L, DUSP10, DUSP11, DUSP12, DUSP15, DUSP19,
DUSP22, DUSP23, DUSP7, DUSP9, DUT, DVL3, DYM, DYNC1I1, DYNC1I2, DYNC1LI1, DYNC1LI2, DYNC2I1, DYNC2LI1, DYNLT1, DYNLT2B, DYNLT3, DYNLT5, DYRK1A, DYRK1B, DYSF, DZIP1L, DZIP3, E2F3, E2F4, E4F1,
EARS2, EBAG9, EBF2, EBF3, EBP, ECD, ECE1, ECH1, ECHDC2, ECPAS, ECT2, EDA, EDA2R, EDC4, EDEM1, EDEM3, EEA1, EEF1A1, EEF1D, EEF2, EEF2KMT, EEFSEC, EEIG1, EFCAB12, EFCAB13

Disease: nonpapillary renal cell carcinoma
A hereditary renal cell carcinoma that has material basis in a loss of 3p13-pter sequences.
Identifier: DOID:0050387
Parent terms: is a hereditary renal cell carcinoma
